PIK-90
Homo sapiens, Probes & Drugs

Targets (9):
- PIK3C2A (phosphatidylinositol-4-phosphate 3-kinase catalytic subunit type 2 alpha): biochemical pActivity 7.33; cellular pActivity 7.22
- PIK3C2B (phosphatidylinositol-4-phosphate 3-kinase catalytic subunit type 2 beta): biochemical pActivity 7.19; cellular pActivity 7.19
- PIK3C3 (phosphatidylinositol 3-kinase catalytic subunit type 3): biochemical pActivity 6.08
- PIK3CA (phosphatidylinositol-4,5-bisphosphate 3-kinase catalytic subunit alpha): biochemical pActivity 7.96
- PIK3CB (phosphatidylinositol-4,5-bisphosphate 3-kinase catalytic subunit beta): biochemical pActivity 6.46
- PIK3CD (phosphatidylinositol-4,5-bisphosphate 3-kinase catalytic subunit delta): biochemical pActivity 7.24
- PIK3CG (phosphatidylinositol-4,5-bisphosphate 3-kinase catalytic subunit gamma): biochemical pActivity 7.25
- PIK3R1 (phosphoinositide-3-kinase regulatory subunit 1): biochemical pActivity 7.96
- PRKDC (protein kinase, DNA-activated, catalytic subunit): biochemical pActivity 7.89
